Organism: Homo sapiens
Source: KEA3, Cheng.PPI library
Content: binding partners compiled by Cheng and colleagues

Interacting proteins (14):
- AATF (apoptosis antagonizing transcription factor)
- AK3 (adenylate kinase 3)
- ATF4 (activating transcription factor 4)
- CDKN1A (cyclin dependent kinase inhibitor 1A)
- DAXX (death domain associated protein)
- GRB14 (growth factor receptor bound protein 14)
- MET (MET proto-oncogene, receptor tyrosine kinase)
- NEDD4L (NEDD4 like E3 ubiquitin protein ligase)
- PAWR (pro-apoptotic WT1 regulator)
- PRKCZ (protein kinase C zeta)
- RAD21 (RAD21 cohesin complex component)
- RPL34 (ribosomal protein L34)
- TCP10L (t-complex 10 like)
- UBE2D3 (ubiquitin conjugating enzyme E2 D3)

Kinase: DAPK3 (death associated protein kinase 3)
